DZIP1
Homo sapiens, miEAA, NPInter mature

microRNAs (13):
hsa-miR-590-3p, hsa-miR-616-3p, hsa-miR-655-3p, hsa-miR-429, hsa-miR-98-5p, hsa-miR-200c-3p, hsa-miR-411-3p, hsa-miR-4500, hsa-miR-379-3p, hsa-miR-21-3p, hsa-miR-4458, hsa-miR-369-3p, hsa-miR-202-3p
